Organism: Drosophila melanogaster
Source: Alliance of Genome Resources disease annotations
Evidence codes: IEA electronic annotation

Associated genes (1):
- Cdk4 (Cyclin-dependent kinase 4): marker via orthology, IEA based on CDK4 (Hsa), CDK6 (Hsa)

Disease: non-functioning pancreatic endocrine tumor
Identifier: DOID:7698
Synonyms: Non-functioning endocrine pancreatic tumors
Parent terms: is a pancreatic cancer; is a islet cell tumor
